# AGAGACA

Organism: Mus musculus
Source: miEAA, miRBase Seed family mature

microRNAs (1):
mmu-miR-7042-5p
